Organism: Homo sapiens
Source: miEAA, GO Annotations indirect mature

microRNAs (1):
hsa-miR-193a-5p

microRNA set: threonine racemase activity (GO:0018114)
